Organism: Mus musculus
Source: Enrichr library TargetScan microRNA 2017
Set type: predicted targets of a microRNA
Resource: http://www.targetscan.org/

Genes (687):
Aanat, Abca8b, Abcb9, Acads, Acvr1c, Acvr2b, Adamts5, Adgrl1, Adnp2, Afap1l1, Agap1, Agfg2, Ahsg, Airim, Akap6, Alox5ap, Angpt2, Ank1, Ankrd29, Ano10, Antxr1, Ap3m2, Aqp4, Arel1, Arf3,
Arhgap31, Arid5b, Arih1, Arpc1b, ARPC4-TTLL3, Arrb1, Arvcf, Asb6, Asphd2, Atf6b, Atg101, Atg13, Atg14, Atg2b, Atoh7, Atoh8, Atp2b2, Atp2b4, Atp8b3, Atraid, AU040320, Aurka, B3gat1, B3gnt7, B4galt1,
Bak1, Bcat1, Bcl2l11, Bcl2l13, Bcl7a, Bcorl1, Bdkrb2, Bhlhe22, Bmpr1b, Bnip1, Brwd1, C11ORF84, C11ORF96, C17ORF50, C1ORF115, C1ORF198, C1ORF21, C22ORF46, C2ORF50, C9ORF116, C9ORF139, C9ORF57, Cacna1c, Cacnb1, Cacng2,
Calm1, Camk1g, Capn1, Card10, Carhsp1, Cask, Casp9, CCDC140, Ccdc175, Ccdc190, Ccdc25, Ccdc28a, Ccdc32, Ccdc71l, Ccdc85b, Ccdc97, Ccm2, Ccne2, Ccni, Cd22, Cd47, Cd5, Cdc25a, Cdc42ep1, Cdh12,
Cdh23, Cds1, Cds2, Celf5, Celf6, Celsr2, Cerk, Chmp6, Chrdl1, Cimip2b, Clba1, Clcn6, Clec4g, Clic5, Clstn2, Clybl, Cnga3, Cnnm4, Cnot4, Col19a1, Col9a2, Cops8, Coro6, Cpsf6, Cpsf7,
Cpt1a, Cpt1c, Creb5, Crebrf, Crim1, Crip2, Csde1, Csnk1g1, Ctdspl, Ctnnb1, Ctns, Cttnbp2nl, Cx3cl1, Cxadr, Cxcr2, Cxcr5, Cyb5rl, D130043K22Rik, Dbt, Dclk1, Dcun1d2, Ddah1, Ddb1, Ddi1, DEFB106A,
DEFB106B, Dennd1b, Dgke, Dhcr24, Dido1, Dlgap4, Dnai4, Dnajc27, Dnajc5b, Dnmbp, Doc2a, Dock10, Dot1l, Dpp6, Drp2, Dtx4, Dusp3, Dvl2, Echdc1, Edem3, Efhd2, Efna2, Egln1, Egln3, Ehd2,
Eif4ebp2, Eif5a, Elfn2, Ell2, Elp5, Emilin3, Emp1, Emp2, En1, Eng, Epas1, Eps15l1, Epo, Eral1, Eri3, Espn, Esr1, Etv5, Evx1, Exog, Eya1, Ezh1, Faf2, Fam163a, Fam20b,
Fam43b, Fam53c, Fanca, Fbln1, Fbxl16, Fbxl7, Fbxo40, Fbxo41, Fhdc1, Flvcr2, Fmod, Fnip2, Fosb, FOXD4L3, FOXD4L6, Foxk2, Foxl2, Foxp1, Foxp4, Frat1, Frmd4b, Fscn1, Fuom, Fyco1, Fzd3,
Galnt1, Gata2, Gbp2, Gbp5, Gcnt1, Gdf10, Gfra1, Glis3, Glrx5, Glt1d1, Glyctk, Gmpr, Gna12, Gnb2, Golgb1, Gon4l, Gorab, Gpha2, Gpihbp1, Gpx5, Grap, Grhl2, Grip2, Grk3, Grk6,
Gtf3c4, Hars1, Hdac8, Hif1an, Hk2, HLA-DOA, Hmgcs1, Hmgn1, Hnf1a, Hnrnpa0, Hoxb13, Hoxc6, Hoxd9, Hp1bp3, HRASLS2, Hrh3, Hspa12b, Hspa4, Htt, Ier2, Ier5l, Iffo1, Iffo2, Igf2bp1, Igsf9b,
Ihh, Ikzf2, Il17ra, Il6st, Inhbc, Inip, Insc, Insr, Irs1, Ist1, Itch, Itfg2, Itm2c, Itpr2, Jade2, Kansl1l, Katnb1, Katnip, Kazn, Kcnj10, Kcnj4, Kcnrg, Kcns1, Kctd11, Kctd12,
Kdm7a, KIAA0040, Kif1b, Kif1c, Kif21b, Kif27, Kif3c, Klf3, Klf9, Klhl21, Kmt2a, Kmt5c, Kncn, Ksr2, L1cam, Laptm5, Lasp1, Lcn15, Ldlrad2, Ldlrap1, Lhfpl2, Lhx1, Lifr, LINC00598, LINC01465,
Lipg, Liph, Lmo3, Lmo4, Lmx1b, Lpar5, Lpcat1, Lrp11, Lrp8, Lypla2, Lyrm2, Mab21l3, Map3k13, Map3k21, Map3k5, Map4k4, Mapk8ip2, Ebf3, Marchf8, Mark4, Mboat1, Mchr1, Med13l, Med26, Med29,
Meis1, Mgll, Mical3, Micall1, Micos10, Mlc1, Mmab, Mmd, Mme, Mnt, Mog, MORC2, Mprip, Mrpl33, Msl2, Msrb3, Mtmr4, Mvb12b, Nat8l, Natd1, Nav3, Ncam1, Ndel1, Ndst3, Nefm,
Nek11, Nek9, Neu1, Neurl1b, Neurl4, Nfic, Nfix, Nfkbib, Nfxl1, Nog, Nos1ap, Npr1, Nr1i2, Nr5a1, Ntm, Ntrk2, Nxpe3, Nxph3, Nyap1, Ocrl, Ogfod1, Olig1, Otud7b, Oxnad1, Oxr1,
P3h3, Pacs2, Padi2, Pakap, Parp9, Pax2, Pax5, Paxx, Pbx2, Pcbp3, Pcnp, Pdc, Pde10a, Pde5a, Pdk2, Pdk3, Pdp2, Pdxk, Pdzd2, Peli3, Per3, Pex19, Phb2, Phf21a, Phf23,
Phf8, Phox2a, Pick1, Pik3c2b, Pik3r1, Pik3r2, Pip4k2b, Pithd1, Pla2g5, Plaat3, Plcl2, Plekha2, Plekhm3, Plekhs1, Plk3, Pltp, Plxna4, Poldip3, Polr2c, POLR2J3, Ppm1a, Ppm1m, Ppp1r12a, Ppp2r5e, Ppp3r2,
Prex1, Mbp, Prickle2, Prima1, Prkag2, Prkci, Prkg1, Prmt1, Proser1, Prph2, Psd2, Psma4, Psmb7, Pstpip2, Ptdss1, Ptgdr2, Ptger3, Ptgr3, Ptpn14, Ptprf, Tns1, Qser1, Rab11fip5, Rab2b, Rab32,
Rab35, Rab3b, Rab3il1, Rab8b, Racgap1, Rai14, Ranbp17, Rapgef4, Rasa3, Rasd2, Rasgef1a, Rasl10b, Rassf3, Rassf8, Rbfox2, Reps1, Rexo1, Rgs6, Rhbdl2, Rhobtb2, Rictor, Rims2, Rims4, Rin3, Rnf112,
Rnf135, Rnf141, Rnf40, Rora, Rpa1, Rrbp1, Rreb1, Rrm2b, Rrp1b, Rtl8b, Runx2, S1pr2, Samd4, Samd8, Sash1, Scamp1, Sdc1, Sdf2l1, Sec23b, Sec31b, Secisbp2, Secisbp2l, Selenoi, Sema4c, Sepsecs,
Septin3, Septin8, Setd4, Sh3bp2, Sh3pxd2a, Sh3pxd2b, Shank3, Shc3, Shpk, Shroom3, Shroom4, Sidt2, Sik1, Sipa1l3, Skic8, Sla2, Slc13a3, Slc22a3, Slc25a12, Gda, Slc25a27, Slc25a39, Slc27a4, Slc2a13, Slc30a4,
Slc32a1, Slc35b4, Slc35e1, Slc38a7, Slc41a1, Rft1, Slc5a1, Slc66a2, Slc6a3, Slc7a1, Smarcc2, Smg1, Smim12, Smtnl1, Snai3, Snx18, Socs1, Sorbs1, Sort1, Sp6, Spag9, Spock2, Sptbn5, Sptlc1, Srp68,
Ssr1, Ssr3, Sstr3, St3gal1, St6galnac3, St7l, Stard13, Stard3, Stat3, Stau1, Stc1, Stk4, Stxbp5, Suds3, Supt16, Sv2b, Synpo, Syt11, Sytl3, Tanc1, Tardbp, Tbc1d12, Tbc1d5, Tceanc2, Tcf15,
Tcf4, TDRD10, Tent5c, Tet3, Tex2, Thpo, Thy1, Tiam1, Ticam2, Tmbim6, TMED7-TICAM2, Tmem106c, Tmem120b, Tmem132a, Tmem132e, Tmem151b, Tmem198, Tmem240, Tmem266, Tmem50a, Tmem87b, Tmx1, Tnfsf14, Tnpo1, Tollip,
Tor2a, Tpra1, Traf4, Traf7, Trerf1, Trib1, Trim67, Trio, Trub1, Tsga10, Tspan5, Ttbk1, Ttc7, Txlna, Ube2e2, Ube2g2, Ube2r2, Ube4b, Ubr7, Uck1, Uggt1, Unc119b, Upp2, Usf1, Usf3,
Usp21, Usp37, Usp47, Utp6, Vamp1, Vamp2, Vcf1, Vipas39, Vps26b, Vps50, Vps53, Wbp1l, Wipf1, Wnt5a, Wnt7b, Wscd2, Zbtb14, Zbtb33, Zbtb39, Zbtb5, Zbtb7a, Zcchc2, Zcchc24, Zcchc8, Zfhx3,
Zfp1, Zfp319, Zfp516, Zfp652, Zfp74, Zfp821, Zic1, Zic4, Zmat3, ZNF777, Znrf1, Zswim3

Gene list: mmu-miR-1895
